# Hr4 (Hormone receptor 4)

Organism: Drosophila melanogaster
Source: TransmiR v3, ChIP-seq

Level 1: binding at a predicted promoter (27):
dme-bantam, dme-mir-1005, dme-mir-10404, dme-mir-2492, dme-mir-2493, dme-mir-263a, dme-mir-279, dme-mir-282, dme-mir-2a-1, dme-mir-2a-2, dme-mir-2b-2, dme-mir-4943, dme-mir-4944, dme-mir-4946, dme-mir-4951, dme-mir-4962, dme-mir-4968, dme-mir-4970, dme-mir-4972, dme-mir-4975, dme-mir-4984, dme-mir-92a, dme-mir-92b, dme-mir-9377, dme-mir-996,
dme-mir-9a, dme-mir-iab-4
